# NONMMUG045634

Organism: Mus musculus
Source: miEAA, NPInter mature

microRNAs (2):
- mmu-miR-361-5p
- mmu-miR-33-5p
